REACTOME_CHD3_CHD4_CHD5_SUBFAMILY
Homo sapiens, MSigDB 2026.2.Hs, Reactome pathways

CHD3, CHD4, CHD5 subfamily

Exact source: R-HSA-9943965

Members (100):
ADNP, ADNP2, CBX1, CBX3, CDK2AP1, CDK2AP2, CHD3, CHD4, CHD5, FBP1, G6PC1, GATAD2A, GATAD2B, H2AB1, H2AC14, H2AC18, H2AC19, H2AC20, H2AC4, H2AC6, H2AC7, H2AC8, H2AJ, H2AX, H2AZ2,
H2BC1, H2BC10, H2BC11, H2BC12, H2BC12L, H2BC13, H2BC14, H2BC15, H2BC17, H2BC21, H2BC26, H2BC3, H2BC4, H2BC5, H2BC6, H2BC7, H2BC8, H2BC9, H3-3A, H3-3B, H3C1, H3C10, H3C11, H3C12, H3C13,
H3C14, H3C15, H3C2, H3C3, H3C4, H3C6, H3C7, H3C8, H4C1, H4C11, H4C12, H4C13, H4C14, H4C15, H4C16, H4C2, H4C3, H4C4, H4C5, H4C6, H4C8, H4C9, HDAC1, HDAC2, IKZF1,
IKZF2, IKZF3, MBD2, MBD3, MBD3L1, MBD3L2, MTA1, MTA2, MTA3, NR2C2, NR2F2, PCK1, PHF6, PWWP2A, PWWP2B, RBBP4, RBBP7, SUMO1, TCF19, UBE2I, ZMYND8, ZNF532, ZNF592, ZNF687, ZNF827
